microRNA set: excitatory synapse (GO:0060076)
Species: Rattus norvegicus
Database: miEAA, GO Annotations indirect mature

microRNAs (3):
- rno-miR-327
- rno-miR-34a-5p
- rno-miR-7a-5p
